Organism: Dictyostelium discoideum
Source: Gene Ontology annotations
Aspect: biological process
Evidence codes: IMP mutant phenotype

Genes annotated directly (1):
- hd (Huntingtin family protein): acts upstream of or within, IMP PMID:21552328

Further genes annotated to more specific terms (77):
abcB5, abcG18, abcG2, aco1, atp7a, CAX1, commd1, cpnA, ctaA, DDB_G0267924, DDB_G0267948, DDB_G0269332, DDB_G0269590, DDB_G0270284, DDB_G0273235, DDB_G0273483, DDB_G0273537, DDB_G0273675, DDB_G0274331, DDB_G0274723, DDB_G0275555, DDB_G0275815, DDB_G0277181, DDB_G0278047, DDB_G0278609,
DDB_G0279437, DDB_G0279807, DDB_G0280235, DDB_G0281489, DDB_G0281877, DDB_G0282067, DDB_G0283003, DDB_G0283271, DDB_G0283355, DDB_G0283855, DDB_G0283985, DDB_G0286043, DDB_G0286429, DDB_G0286639, DDB_G0287825, DDB_G0288569, DDB_G0289707, DDB_G0289715, DDB_G0290027, DDB_G0291141, DDB_G0291275, DDB_G0291384, DDB_G0291720, DDB_G0291722, DDB_G0291758,
DDB_G0292162, DDB_G0292412, DDB_G0292878, dymA, fxn, ionA, lmpA, lvsA, lvsB, myoB, nhe1, nramp1, nxnA, patA, patB, phg1a, pip5k3, psenA, psenB, racH, rtoA, selk, vatB, vatD-1, vatD-2,
vatH, vatM

GO term: monoatomic cation homeostasis
Any process involved in the maintenance of an internal steady state of monoatomic cations within an organism or cell. Monatomic cations (also called simple cations) are cations consisting of exactly one atom.
Identifier: GO:0055080
Parent terms: is a monoatomic ion homeostasis
Child terms with annotated genes: regulation of pH (27); magnesium ion homeostasis (4); intracellular monoatomic cation homeostasis (62); copper ion homeostasis (5); manganese ion homeostasis (5); calcium ion homeostasis (17); potassium ion homeostasis (8); sodium ion homeostasis (2)
